Organism: Danio rerio
Source: Alliance of Genome Resources disease annotations
Evidence codes: IEA electronic annotation

Associated genes (1):
- bcap31 (B cell receptor associated protein 31): implicated via orthology, IEA based on BCAP31 (Hsa)

Disease: deafness, dystonia, and cerebral hypomyelination
A syndrome characterized by motor and intellectual disabilities, dystonia, sensorineural deafness, white-matter changes and disorganization of the Golgi apparatus that has material basis in heterozygous mutation in the BCAP31 gene on chromosome Xq28.
Identifier: DOID:0112123
Synonyms: BCAP31-related condition; contiguous Abcd1/Dxs1375e deletion syndrome; DDCH; severe motor and intellectual disabilities-sensorineural deafness-dystonia syndrome; severe motor and intellectual disabilities-sensorineural hearing loss-dystonia syndrome
Parent terms: is a X-linked dominant disease; is a chromosomal disease; is a syndrome; is a Multiple Abnormalities
